Organism: Homo sapiens
Source: Human Reference Atlas ASCT+B tables
Organ: lung

Gene markers (9):
- CCR7 (C-C motif chemokine receptor 7)
- CD3E (CD3 epsilon subunit of T-cell receptor complex)
- CD53 (CD53 molecule)
- CD8B (CD8 subunit beta)
- CORO1A (coronin 1A)
- GMNN (geminin DNA replication inhibitor)
- IL7R (interleukin 7 receptor)
- MYC (MYC proto-oncogene, bHLH transcription factor)
- PTPRC (protein tyrosine phosphatase receptor type C)

Protein markers (6):
- CCR7 (C-C motif chemokine receptor 7)
- CD8A (CD8 subunit alpha)
- CD3E (CD3 epsilon subunit of T-cell receptor complex)
- PTPRC (protein tyrosine phosphatase receptor type C)
- CD8B (CD8 subunit beta)
- IL7R (interleukin 7 receptor)

Cell type: naive thymus-derived CD8-positive, alpha-beta T cell, lung
Located in: immune system of respiratory tract
